Organism: Canis lupus familiaris
Source: Gene Ontology annotations
Aspect: biological process
Evidence codes: IEA electronic annotation

Genes annotated directly (1):
- TMED10 (transmembrane p24 trafficking protein 10): involved in, IEA

Further genes annotated to more specific terms (5):
- ARFGAP3 (ADP ribosylation factor GTPase activating protein 3)
- ARFGAP2 (ADP ribosylation factor GTPase activating protein 2)
- LOC474642 (transmembrane emp24 domain-containing protein 9-like)
- TMED9 (transmembrane p24 trafficking protein 9)
- GBF1 (golgi brefeldin A resistant guanine nucleotide exchange factor 1)

GO term: COPI-coated vesicle budding
The evagination of a Golgi membrane, resulting in formation of a COPI-coated vesicle.
Identifier: GO:0035964
Synonyms: COPI vesicle budding
Parent terms: is a vesicle budding from membrane; part of Golgi vesicle transport
Child terms with annotated genes: COPI coating of Golgi vesicle (5)
